Organism: Caenorhabditis elegans
Source: WormEnrichr library GO Biological Process AutoRIF Predicted zscore
Set type: genes predicted for the term from their co-expression with genes already linked to it

Genes (200):
hlh-30, F53A10.2, exc-7, K02A6.3, F26F12.3, acy-1, rgl-1, egl-19, jac-1, lin-14, nhr-40, sem-4, jph-1, kin-20, frm-3, sek-1, gpb-1, nhl-3, nhr-3, bug-1, ceh-20, egl-30, unc-44, sup-12, nsy-1,
C17H11.6, Y67D8C.9, ftt-2, syd-1, unc-10, toe-4, egl-44, svh-5, R03H10.2, kin-29, F32B5.6, K09F5.6, H10E21.5, fln-2, mpz-1, pes-4, nlg-1, W06H8.6, mml-1, frm-7, F11D5.1, F28C1.3, apl-1, egl-8, unc-83,
C11E4.6, rgs-6, daf-4, ttyh-1, ZC443.3, lron-3, arrd-25, F33G12.6, pry-1, M02E1.1, ZC190.4, lrch-1, scd-1, sup-37, nhr-4, dpy-21, dsh-1, unc-13, frm-5.1, cnb-1, dip-2, gfrl-1, nhr-88, unc-36, magu-2,
tag-278, unc-1, bed-2, cpna-5, ctn-1, fmil-1, cdk-14, shn-1, inx-1, bam-2, pqn-62, daf-19, ist-1, rsbp-1, nhr-19, F32B5.7, madd-2, mig-15, spv-1, pef-1, Y43F8C.3, grk-1, zfh-2, nhr-46, tax-6,
nrx-1, soc-2, mdt-15, lin-59, aex-3, C29H12.6, dpy-23, let-756, mig-38, dmd-6, kpc-1, ttx-1, somi-1, lit-1, mig-10, dep-1, ndrr-2, pha-4, ptp-3, olrn-1, Y54G2A.26, dlk-1, dyc-1, unc-70, C35E7.4,
unc-49, fbxl-1, sea-2, alg-1, unc-53, mak-2, efn-2, C02B10.3, uig-1, mec-8, jmjd-3.1, T28D6.4, Y64G10A.7, R04E5.8, asd-2, zfp-1, unc-2, myrf-2, dys-1, camt-1, toca-1, lin-66, rei-2, pitp-1, din-1,
tmem-184, F58D5.5, gid-2, lin-17, W03G11.4, zag-1, fkh-7, F43B10.1, plc-1, mef-2, F28E10.1, ctbp-1, K05F1.6, hpk-1, hif-1, gmeb-1, hda-4, unc-51, rig-3, miz-1, hrpa-2, ptp-1, T13H5.1, F57A8.1, tpa-1,
dmd-7, T14B1.1, daf-5, slo-1, unc-43, vab-3, klc-2, mnk-1, unc-9, sma-9, nhr-1, unc-73, nhr-45, nlr-1, unc-103, F54E4.3, attf-4, atgp-1, T19C3.4, vhp-1, puf-9, hlb-1, ldb-1, plx-2, daf-3

Gene list: aerobic respiration (GO:0009060)
